Gene list: calcium nephrolithiasis
Species: Homo sapiens
Database: Harmonizome dataset HPO Gene-Disease Associations
Description: The presence of calcium-containing calculi (stones) in the kidneys. (Human Phenotype Ontology, HP_0004724)
Link: http://compbio.charite.de/hpoweb/showterm?id=HP:0004724
Set type: phenotype
Association: gene-phenotype associations by mapping disease genes to disease phenotypes
Measurement: association by data aggregation

Genes (7):
- AGXT (alanine--glyoxylate aminotransferase)
- GRHPR (glyoxylate and hydroxypyruvate reductase)
- HOGA1 (4-hydroxy-2-oxoglutarate aldolase 1)
- SLC34A3 (solute carrier family 34 member 3)
- SLC36A2 (solute carrier family 36 member 2)
- SLC6A19 (solute carrier family 6 member 19)
- SLC6A20 (solute carrier family 6 member 20)
